Organism: Mus musculus
Source: miEAA, miRBase Seed family mature

microRNAs (1):
- mmu-miR-7647-5p

microRNA set: ACUACCA
